MP_DECREASED_CIRCULATING_ENZYME_COENZYME_ACTIVITY
Mus musculus, MSigDB 2026.2.Mm, Mammalian Phenotype Ontology

reduced ability of any enzyme or their cofactors, to act as catalysts to induce chemical changes in other substances in the blood

Exact source: MP:0014964

Members (6):
- Gapdh (glyceraldehyde-3-phosphate dehydrogenase)
- Gpi1 (glucose-6-phosphate isomerase 1)
- Ldha (lactate dehydrogenase A)
- Lrp2 (low density lipoprotein receptor-related protein 2)
- Pon1 (paraoxonase 1)
- Uros (uroporphyrinogen III synthase)
